Cenchrus americanus: curated Gene Ontology annotations
Source: UniProt-GOA
Evidence codes: ISS sequence or structural similarity

cytoplasm (cellular component, GO:0005737)
- ADH1 (Alcohol dehydrogenase 1): located in, ISS

alcohol dehydrogenase (NAD+) activity (molecular function, GO:0004022)
- ADH1: enables, ISS
